Gene list: ATP-dependent microtubule motor activity (GO:1990939)
Species: Caenorhabditis elegans
Database: WormEnrichr library GO Molecular Function 2018
Set type: genes annotated to a Gene Ontology molecular function

Genes (18):
- bmk-1 (Kinesin-like protein)
- che-3 (Cytoplasmic dynein 2 heavy chain 1)
- dhc-1 (Dynein heavy chain, cytoplasmic)
- dhc-3 (Dynein Heavy Chain)
- dlc-1 (Dynein light chain 1, cytoplasmic)
- dlc-2 (putative dynein light chain 2, cytoplasmic)
- dlc-3 (Dynein light chain)
- dlc-4 (Dynein light chain)
- dlc-5 (Dynein light chain)
- dyci-1 (WD_REPEATS_REGION domain-containing protein)
- klp-13 (Kinesin-like protein)
- klp-15 (Kinesin motor domain-containing protein)
- osm-3 (Osmotic avoidance abnormal protein 3)
- unc-104 (Kinesin-like protein unc-104)
- unc-116 (Kinesin heavy chain)
- wdr-60 (WD Repeat protein)
- xbx-1 (Cytoplasmic dynein 2 light intermediate chain 1)
- zen-4 (Kinesin-like protein)
